Transcription factor: CREB3L2 (cAMP responsive element binding protein 3 like 2)
Species: Homo sapiens
Database: ChEA3 tissue library, urinary
Content: genes co-expressed with the factor in samples of this tissue

Co-expressed genes (300):
RPL7P25 EBAG9P1 FAM180A HIVEP2 STC1 LHFPL2 PTGS2 RP11-274J7.3 RP11-872D17.8 CACYBPP1 RP11-589M4.4 ADAMTS9 TCP11L2 IL1R1 IL6 SLC12A6 MAMLD1 RP11-391L3.5 ABCA1 TPSD1 GPRC5A MAP3K8 GS1-115G20.2 MEDAG CYP2F2P
MMP19 MTND5P2 SEPTIN7P1 AK3P5 MAML2 CTD-2562G15.2 RP11-1060J15.3 SELE CNST PCDHGC4 GEM RP1-128O3.5 CSF3 NDUFA5P2 ZNF415P1 RPL7P18 IL1B RP11-747H7.1 RPL36AP41 RP11-325E14.5 FA2H RPL12P11 MTATP6P20 PDE8A RP11-290L1.4
TGFB3 ETV6 PRDM1 CD55 CTC-788C1.2 OR8D1 ACKR3 PMP22 MARK3P3 PHF5AP1 RP11-689E3.2 CHD2 RASD2 RPL21P8 ADAMTS4 ERN1 DPRXP3 NFKB1 DUOXA2 RP11-526I8.2 MTCO2P31 CCNB2P1 RP11-114M1.3 RP11-639E23.1 MRPS36P2
MTND1P14 PHB1P17 RP1-69B13.2 RPL35P3 RP11-797J4.1 AC064836.3 BAK1P1 RP11-6J24.3 CBLB RPS12P31 DGAT2L6 RPL23AP55 MTND5P19 DNAJC19P8 H2ACP1 CTC-457E21.4 RP11-50I19.1 GPR119 SLFN14 CLIC4P2 OR1N2 MTCO3P31 POLR3DP1 RP11-89A16.1 BTBD7P2
OR1I1 OR4C9P OR5F2P LL22NC03-80A10.11 AKAP13 RP11-810F22.1 RP11-25L5.2 RAB28P3 AC009237.13 MTCO3P35 MTND5P6 FBXO34 SEC24B AC007204.3 FAM170A ETF1P3 RP11-45J1.1 OR1D2 HIGD1AP8 PTMAP6 GSTA9P OR7E39P PRRC2C RAC1P8 RPS2P44
RP11-102D18.1 RP11-382A20.1 RP11-226P1.1 HIVEP1 FRG2DP GS1-124K5.12 RPL31P33 MTND4P22 RP11-60E8.3 BTF3P2 OR13C1P TPT1P10 RP11-562A8.1 MTND2P4 CTC-287O8.1 RP11-314N13.10 RP11-626I20.2 TAS2R18P RP11-292K15.2 OR13C8 RP11-646E18.3 OR6C65 OR1H1P TNFAIP6 NPM1P51
MTND4P29 RP11-191L9.5 EEF1A1P37 CTD-2119L1.1 IGHEP2 RP11-123C21.1 BX682235.1 IL9RP2 MTATP6P18 RP11-367H5.8 RP11-1113L8.6 MTND5P41 HMGB1P26 MTCYBP20 RP1-53C18.3 CTB-79E8.3 RP11-357G3.1 TAS2R1 ELL2 MTND4LP24 ISCA1P6 IL1RN PDLIM1P4 AC107081.1 SPRY4
SEC24A RP1-261D10.1 RP11-40G16.1 CYP51A1P3 PILRA CBX3P8 RP11-368P15.2 SSH1 MTUS1 OR7A18P OR8K4P RP11-798K23.3 KCNJ9 DNAJB8 RP4-576H24.2 OR51B6 CCDC42 INHBA RPS27P16 RP11-1217F2.20 RP11-305A4.5 DCLRE1CP1 RCC2P6 CH25H TET2
EIF5AP3 MTCO1P49 MTND2P8 CBLN3 THAP2 PHB1P9 CTD-2342I9.1 GPR84 AC013404.1 RPL36AP33 RP11-355I22.8 AC093716.1 RAB28P4 GLIS3 EPS15L1 RP11-249L12.1 HNRNPA1P49 ELF1 RP11-128A6.3 CTD-2008O4.1 MTND2P40 AC005262.4 VMP1 PPTC7 OR52J3
AC004824.1 AC004824.2 KIAA1217 ZC3H12C BPIFA4P RBMY3AP MTND5P21 MS4A18 MTATP6P3 RP11-337C18.4 RP11-983C2.1 AHR HMGN1P33 RP11-638I2.10 RP11-589F4.2 IFNA6 KLF3 SASH1 LRRFIP1 OR6K5P KRTAP10-1 DOCK9 RP11-684B20.1 OR4K17 MTND4P33
OR9G3P RP3-388N15.2 SFRP4 OR9L1P EIF4BP2 MTCO2P18 CEMIP2 NACAP2 ARID5B MTCO1P54 KMT2E RP11-338I24.1 MTND5P13 GCSHP4 RAB7A TRIM64C PRG4 OR51A5P DEFB128 MARF1 MTND6P15 RPL7P37 SLC11A2 RP11-646J21.7 TPO
SLAMF1 CLEC12B RP11-393I2.2 OR2T6 FZD10 PRDM2 LSM3P4 RP11-6B19.3 MTCO3P23 RETNLB CTD-2010I16.1 TMSB4XP3 MTND6P9 TVP23CP2 JMJD1C RP11-82O19.2 RAPH1 CEACAM18 NDUFB9P3 HMGB1P37 CMAHP SSXP10 TOMM22P3 MTND5P27 ATP5MFP6
